Organism: Homo sapiens
Source: Gene Ontology annotations
Aspect: biological process
Evidence codes: IEA electronic annotation

Genes annotated directly: involved in, IEA (5):
- CPOX (coproporphyrinogen oxidase)
- FECH (ferrochelatase)
- INHBB (inhibin subunit beta B)
- MAP1B (microtubule associated protein 1B)
- UBA52 (ubiquitin A-52 residue ribosomal protein fusion product 1)

Further genes annotated to more specific terms (3):
- CYP1A1 (cytochrome P450 family 1 subfamily A member 1)
- SCN2B (sodium voltage-gated channel beta subunit 2)
- CCNB1 (cyclin B1)

GO term: response to insecticide
Any process that results in a change in state or activity of a cell or an organism (in terms of movement, secretion, enzyme production, gene expression, etc.) as a result of an insecticide stimulus. Insecticides are chemicals used to kill insects.
Identifier: GO:0017085
Parent terms: is a response to toxic substance
Child terms with annotated genes: insecticide metabolic process (1); response to DDT (1); response to pyrethroid (1)
